Curated Gene Ontology annotations of one organism
Evidence codes: ISS sequence or structural similarity

mitochondrial inner membrane (cellular component, GO:0005743)
- MT-CYB (Cytochrome b): located in, ISS

Organism: Poiana richardsonii
